# plasma membrane (part 2 of 2)

Organism: Homo sapiens
Source: Harmonizome dataset COMPARTMENTS Curated Protein Localization Evidence Scores
Set type: cellular component
Association: protein-cellular component associations by integrating evidence from manual literature curation
Measurement: association by literature curation

The membrane surrounding a cell that separates the cell from its external environment. It consists of a phospholipid bilayer and associated proteins. (Gene Ontology, GO_0005886)

Genes, continued:
NFATC2 TAS2R20 AP2B1 COL17A1 MYADM IL15 ZDHHC20 ZDHHC21 MS4A1 KCNN1 RRH HPSE2 MUC13 HSCB P2RY12 DAB2 RAB5B WNT7A WNT7B SHISA9 CRHR2 FCHO2 RIC8A PHF7 TMBIM6
DRD4 DRD2 GLG1 ENTPD1 PROCR STAMBP TLR10 SUCNR1 WDR6 MAGEE1 GABRR3 ATP6V1E1 IL36R SLC29A4 DDI2 MRAS MRAP CLEC4M SLC12A4 CDH10 HTR1E HTR1F AFAP1L1 OSM BAIAP2L1
FASN HNRNPM SLC6A13 SLC6A12 SRA1 KCNF1 EPS15L1 SLC47A2 SLC47A1 ABTB1 CNTNAP1 PLET1 MTPAP HSPG2 SLC6A11 SLC6A15 SLC6A14 HMGCS1 ELAPOR1 ADAM2 ADAM8 INHA SLC32A1 GML SEBOX
CAMK2D CAMK2G CAMK2A CAMK2B PRKD1 KLF5 KLF9 MCTS1 TAS2R50 NMT2 F12 F11 BPI TPSG1 RHOT1 RHOT2 DCLK1 CNKSR1 CNKSR2 SCFD1 GCOM1 ICAM3 EVA1A SLC9B1 GPBP1
KLRB1 AQP6 AQP8 AQP9 FHL1 KCNS2 S100A16 KLHL7 IRAG2 UBQLN2 SNTA1 TNF GRB10 GRB14 GPR12 PLXNC1 FLNA ADCY7 HDAC6 MAP3K12 TM7SF2 GP9 GP5 HDAC11 CTLA4
MALT1 OPRK1 NMT1 KCNA6 SLC13A1 SLC13A2 SLC13A3 SLC13A4 SLC13A5 RGS14 BTN2A1 PLAU XPC B2M SMAD7 F10 BFAR PNN CNPY2 SYPL1 AP2A2 IGLV1-51 DYNC1LI1 ABCG8 PKD2
KCNK9 KCNK4 KCNK5 KCNK6 KCNK7 KCNK1 KCNK2 KCNK3 GNA14 GNA12 GNA13 GNA11 NAIF1 RAP1A SULF2 SULF1 FNDC4 FNDC5 PODXL2 GAL3ST1 SPG11 FLVCR1 MARCKS GLYCAM1 SAMHD1
GRK2 BAIAP2 GP1BB APOE APOB APOM UNC79 PTPRZ1 HYLS1 MRPL42 TRIP6 CCDC8 STBD1 AXL LRRC32 IL13RA1 ZHX2 TTYH1 GBA2 NIPSNAP2 ESAM ACE MPZL1 NHERF1 SLC40A1
CPM CPE DOC2B IGLV7-43 PAG1 TM9SF2 KCNC1 KCNC2 KCNC3 NGFR GNG7 GNG4 GNG2 GNG3 GNG8 LY75 ACVR2A ACVR2B CYBA ROR2 ROR1 FRS3 LIG4 CSPG4 CSPG5
TSPAN33 TSPAN31 FNIP2 PDCD1 HDLBP ITPRID2 IGKC LRATD2 ACLY CD177 CDON PMEPA1 TRIM27 BAG3 ATXN10 MAPK10 FZD1 FZD2 FZD3 FZD4 FZD6 FZD7 RAPGEF4 PTGDR SLC27A4
SLC27A6 TBCD MMD SLC24A4 SLC24A5 SLC24A2 SLC24A3 SLC24A1 LRRFIP1 LPAR2 ACKR1 RGR ABCA12 SEMA7A SCN3B HLA-C SLC7A7 SLC7A2 HLA-E FADS2 DLG3 DLG2 DLG5 ROM1 FUT1
PLXND1 PAFAH1B2 BLVRB CERCAM AQP10 PPFIBP1 JUP SLC5A3 SLC5A5 HS3ST3B1 ANXA8L1 UBB UBC FGF13 VCAM1 KCNJ11 KCNJ10 KCNJ15 KCNJ14 TNFRSF10B CLCA1 CLCA4 NOS1 LCP1 PKM
LAMP2 ASAH2 TRPM5 TRPM6 TRPM7 TRPM1 TRPM2 TRPM3 EPN3 CD80 CD83 CD82 CD84 SLC8A3 SLC8A2 LAT2 CACNA2D2 CACNA2D4 PIK3R1 DISP1 PDGFB KCNH5 KCNH4 KCNH7 KCNH6
KCNH1 KCNH3 KCNH2 KCNH8 HLA-DMA IL10RA CLCNKA FLCN RRAS2 THEM4 C4BPA C4BPB ARRB1 SLC34A3 UBR2 GSTP1 SLCO1C1 DLG4 GABRG2 KIF18B SLC22A5 ASAH2B XPR1 ATP6V1C1 INPP5A
INPP5B CASK CASR ADAM21 ADAM20 ADAM23 ADAM29 TTF1 ANXA1 ANXA2 ANXA4 ANXA8 M6PR PYGL BAMBI MST1R GRIP2 SLC19A3 SLC19A1 PPP1R12B TAS2R42 TAS2R41 TAS2R40 UPF3A BRAF
NTNG1 NTNG2 THY1 OPN1SW MMP14 MMP15 MMP16 CDAN1 KCNK16 KCNK17 KCNK13 KCNK10 DDX50 HSD17B10 GNB4 GNB3 GNB2 OPN1LW IGKV2-28 CALD1 SERPINC1 DTNBP1 PPP6R3 FLNB FLNC
LANCL1 WNT5B WNT5A HMMR ANPEP POLE MYMK TMEM8B SGMS1 PRC1 PRCP LPO GLE1 JAM3 PSEN2 CD101 NSFL1C ICAM5 ICAM2 ICAM1 MAP4K5 NUMB PXK STAG2 SSPN
CD226 CLEC2B APOA1 XPO6 NPC1L1 SLIT2 ABRA CD38 MADCAM1 PIEZO1 FXYD6 FXYD7 FXYD4 FXYD2 FXYD3 FXYD1 RHOV RHOU RHOJ RHOH RHOC RHOA RHOG RHOD ESD
NPR2 NRSN2 GRM5 GRM1 GRM2 GRM3 EBI3 MICB MICA TPO HRG ENG MARVELD2 PRSS21 BTBD17 IL23R TLN1 SLC27A1 SDC1 SDC2 SDC3 SGCG SGCA SGCZ DGKI
DGKB DGKA DGKG DGKE SLC38A4 ANKH FOLH1 EXOC2 EXOC1 EXOC6 EXOC7 EXOC4 EXOC8 BCRP4 RAMP1 RAMP2 TRIB3 ABCC1 PHB1 EPHB2 MCMBP TIE1 SH3GL2 SLC10A2 SLC10A6
GPA33 CYBRD1 SLC2A10 TENM1 GAD1 GAD2 STEAP1 ARHGEF25 DSCAM OSMR IL18R1 GABARAP SLC22A4 SLC22A7 SLC22A3 HIC2 ABCA1 SCN8A EFNB2 NCK1 KCNU1 VLDLR NCR2 IGLC7 IGLC1
IGLC2 IGLC3 TNFSF4 MPP3 MPP2 MPP1 MPP7 SPTB GORASP2 SURF2 PLXNA3 PLXNA2 PLXNA1 PLXNA4 MAP2K1 CSNK2A1 IKZF3 SPN ATP2A2 MTCL1 NRXN3 ASGR1 ITGB1BP1 SYNDIG1 RAC2
CLCN2 CLCN1 CLCN5 DNAJA3 UTRN CHD1L MYO1B LGALS3 LGALS4 MYO10 RASSF1 RASSF3 CAPS MPL TAS2R19 TAS2R14 TAS2R16 TAS2R10 TAS2R13 DIO1 DIO2 DIO3 IL2RA IL2RB IL2RG
BFSP2 BFSP1 MMP24 B3GNT3 HLA-DRB1 HLA-DRB5 RHO RHD PTK7 DDX23 PARD6G GNAQ GNAZ GNAL SLC43A2 SLC44A1 SLC44A2 SLC44A3 SLC44A4 SLC44A5 ICOS LGR6 ANKRD11 GNG10 GNG11
GNG12 GNG13 PMEL PHEX OR1D2 DLL4 STX8 IFI6 STX3 STX2 STX4 BRCA1 SMURF1 TFRC PDZK1 ZBTB33 MCOLN3 MCOLN2 F2 F9 CLEC5A HYCC1 GCC1 KLKB1 MDM2
CR2 GPD1L CD69 KCNE5 G6PD HEPH SLC28A2 SLCO1B1 CA14 CA12 RAB26 CD74 TPM1 TGFBR2 YKT6 TJP2 GNAO1 GAPDH PRLR CD151 HCST GNAT1 GNAT3 ADRM1 CACNG1
PCDH8 PCDH1 PLPP2 GPI NKG7 TNFRSF9 TNFRSF4 GUCY2D GUCY2F F7 SLC2A13 SLC2A12 SLC2A11 BSG ABCG4 ABCG5 EPS8 HAS1 HAS2 HAS3 IRS4 IRS1 IRS2 ROBO2 CYP4F12
TRPV1 TRPV3 SLCO4C1 EIF5 KATNIP HAUS7 SLC5A11 MYD88 COL26A1 MARCKSL1 RFTN1 SLC39A8 SLC39A3 REN TRIM72 ZNF185 SEMA5A SCN5A TGFB1 VAMP1 VAMP3 VAMP2 VAMP5 VAMP7 VAMP8
TGFBI SNTB2 SNTB1 RALGAPA2 KCNMB1 PLXNB2 PLXNB3 SLC20A2 SLC20A1 PSENEN WLS GYPE TAS2R8 LITAF SNAP29 TNFSF10 DIRAS1 DIRAS2 TAS2R1 CCT3 SSTR3 IGHV1-46 RPE65 ATP1B4 ACIN1
ATP1B3 IGLV3-19 GRIA2 GRIA1 MUSK SLC30A8 SLC30A1 SLC30A3 IGKV3D-15 COPRS OLFM4 EFNA1 RAB3A MSN SIGLEC7 NCBP1 CBLB LILRB4 LILRB2 CLPTM1 CD300C RCCD1 PLCH1 CD300LB KTN1
NINJ2 SLC16A2 LYVE1 CACNA1H CACNA1B CACNA1E SLC15A2 SLC15A1 IGLV1-47 DDR2 MBD3L1 DSG3 KCNJ3 KCNJ2 KCNJ1 KCNJ5 KCNJ9 KCNJ8 PEX19 IGKV2-40 FFAR4 RAP2C CCN2 OSBPL3 OSBPL6
OSBPL7 CACNG5 GPR137B IGKV1-5 GJA10 GPIHBP1 LUC7L3 EPB41 PTAFR CCDC62 NRAS RNF169 IL5RA SIRPB1 MICALL2 EBAG9 RRAS NIBAN1 NIBAN2 NOD2 LIMA1 TRAC MDH2 ECEL1 CASP3
AKT3 SLC4A9 NCF2 KCNB2 KCNB1 DEGS1 CNTNAP2 DPEP2 IFNAR1 IRAK2 IRAK4 ACVR1B SERPINE1 SERPINE2 C4A ZDHHC5 KLRD1 TM4SF5 SLC25A3 RTN4 PKP3 PKP2 PKP1 WNT3A BTLA
RAB17 TPBG PCDHB3 PCDHB2 PCDHB6 PCDHB4 PON2 SLMAP NBEA NECTIN4 CD163 TSG101 MAGEA1 HOMER1 HOMER3 HOMER2 EPS8L1 EPS8L2 CROCC PRMT7 NCMAP CD207 SLC16A10 PLIN2 CD276
RHOQ BTN1A1 RHOF BSND KLRK1 FCGR1A VANGL2 MTDH MADD KNG1 SCN2A LMAN2 IFITM1 ATP11B RXFP1 ROBO1 TRO SLC26A1 SLC26A2 SLC26A3 SLC26A7 SLC26A9 ARFGAP2 BMF COLEC12
IYD AKAP10 NPR1 JAG2 USP21 ARHGEF1 CDH9 CDH5 JTB TREM1 TREM2 MERTK SLC5A1 SLC5A2 SLC5A6 SLC5A8 SLC5A9 CUL4B SLC6A2 SLC6A7 SLC6A9 SLC6A8 FMNL1 IGLV3-21 ENAH
SEPTIN7 SEPTIN2 EPN1 LAX1 ST14 PLEK OR11H2 TNFRSF13B ATP6V1A ATP6V1H PDE6B PDE6A PDE6G IL11RA RELL1 SELPLG LILRA3 LILRA1 NFE2L2 KIRREL2 KIRREL3 TGFBR3 BCAR1 CD99 CD96
CD93 ZACN KLRC1 KLRC2 CRTC1 LY86 MALL CD6 CD7 ABCC8 ABCC9 ABCC5 ABCC6 ABCC3 DNAAF4 ENPP7 ENPP2 ENPP3 ENPP1 DNM2 SLC6A19 SLC6A18 SLC33A1 LAPTM5 HRH1
TMPRSS11E GPR75 FLT3 CLNS1A PLPP4 SRI PIGU IGKV1-33 IGKV1-39 PLVAP NTRK3 GPR6 AKAP5 AKAP9 SORT1 TAS2R9 TAS2R7 TAS2R4 TAS2R5 TAS2R3 ATP6V1B2 MEP1A NCSTN GUCA1A ADAM30
SLC22A16 IGLV2-14 SCARA5 RAET1E RAET1G ERBB4 SELENOS AHNAK TAS2R30 TAS2R38 TAS2R39 CLTA CLTC AAK1 HINT1 IZUMO1 IFITM2 SLC4A11 IL12RB1 IL12RB2 ATP6AP2 AFDN PCDHA2 PCDHA3 PCDHA1
PCDHA7 PCDHA4 PCDHA5 PCDHA8 OAS3 ACHE PTPRS PTPRG PTPRF PTPRD PTPRB PTPRA PTPRN PTPRH DMPK KCNC4 CACNA1G PCDHB12 PCDHB11 PCDHB15 TFPI SLC25A14 SLC25A11 CLDN3 CLDN4
PANX1 PANX2 PTGDR2 TNFRSF14 TNFRSF1A WASL RHOBTB2 RHOBTB1 INO80B DSG1 BICD2 BBS4 PPP4C PIK3CD PRRG1 PRRG2 MAG CSDE1 ARF1 ARF4 SCN4A CD48 CD47 CD46 PAK2
KCNG1 KCNG2 MFSD2A NUBP1 SCN10A FCGR2A IGLV2-8 ICOSLG CATSPER4 CATSPER1 CATSPER2 CATSPER3 CATSPERD CATSPERG TRHDE GRB2 DSCAML1 ATP12A TMEM231 TAB3 TAB2 HCN1 HCN3 TMEM17 PRSS12
STYK1 MTMR1 TACSTD2 FARP1 PRKCI PRKCG PRKCZ SETDB1 KCNAB1 KCNAB3 KCNAB2 RABEPK IL6 BRSK1 TLR3 TLR6 TLR7 TLR5 TLR9 ADGRG1 BCL10 IL27RA ERRFI1 COL23A1 PIK3AP1
RNPEP RXYLT1 CAPRIN1 IGKV1D-16 SLC9A4 SLC9A5 SLC9A2 SLC9A3 MSMO1 KLRF1 COG3 PAK1IP1 C1QTNF1 OPCML ADGRB1 EGF SLC12A5 SLC12A6 SLC12A1 SLC12A2 CCDC124 TOPBP1 NAIP CRIPAK CACNG2
CACNG4 PTPRN2 SLC10A1 SORL1 ORC2 ORC1 PLB1 PHLDB2 ST3GAL5 C3 C7 SH3D19 NFKBIA ZYX BLNK NUCB2 IL1R1 ITPR2 IL1RN OPN4 OPN3 PCDH11X IGF1R DNAL4 MGLL
MSH6 PACSIN1 GPR132 IGKV5-2 GPR85 SLC35A1 ASIC5 ASIC4 ASIC1 ASIC3 ASIC2 ABCB11 HCFC2 IL16 LTK ANKRD13A SLC41A2 CNGA1 UNC80 BMPR2 GPHN MVB12B COL13A1 MLANA METAP2
MRAP2 TRPA1 GPM6A GPM6B RPS27A ABCA8 F3 F5 F8 HTR3D HTR3E HTR3B HTR3C VSIG2 CSK CD70 ST6GALNAC6 KCND1 KCND3 KCND2 MAGI1 SELL LY6E LY6K OCLN
TSPAN7 TSPAN5 RASD2 THBS1 GOLM1 PDCD6IP ACTL6A RANGRF HSPA2 CEP89 SHROOM2 SRPK1 RDH8 TMEM47 GCA GCG PROC TNFSF8 CATSPERB SDCBP2 SLC25A5 SLC25A4 IFNGR1 IGKV4-1 KLB
TMPRSS7 ABCC10 ABCC11 ANO8 ANO9 ANO4 ANO2 ANO3 F11R GRID2 NUP35 SLC1A4 SLC1A6 SLC1A7 SLC1A1 SLC1A2 SLC1A3 SLC2A9 SLC2A8 SLC2A7 SLC2A6 SLC2A5 SLC2A3 SLC2A2 CEACAM4
CEACAM7 CNIH3 CNIH2 STX1A DNAAF1 BCAM OR51E1 RHCE AHNAK2 SEMA4A SEMA4F PDS5A KCNQ5 KCNQ2 KCNQ3 KCNQ1 BNC2 SPRY2 SPRY1 TRPC1 TRPC7 TRPC5 CADM2 CADM3 CNNM2
GPR31 GPR34 GPR37 ZC3HAV1 STUB1 CAPN3 CAPN1 TAS2R60 TYROBP LAT IGH OPRM1 HPS1 YIPF4 SUDS3 CLEC10A EFNB3 EFNB1 USP4 TNFRSF11A LINGO1 APH1B APH1A STAT3 STAT2
PLG BMPR1A BMPR1B SUCLG2 IGKV3-20 SLC8B1 SELE SLC7A11 GNGT1 SELP VMP1 LY6G6C LMBR1L SNAP91 RAB33A PPP3CA SYT8 ENO1 SORBS1 NKAIN4 NKAIN3 NKAIN2 NKAIN1 IGSF9B SHANK3
SHANK2 SHANK1 VPS28 PCDH20 NLGN2 NLGN3 ADCY5 MRGPRD CLMP RIPK3 RASA4 RASA1 RASA2 ACTN1 PDXP ROS1 ADIPOR2 LDLRAD3 CRCP LY6G6D CDH22 CDH23 CDH26 LYPD4 LYPD5
LYPD2 LYPD1 RGS4 RGS5 RGS6 RGS7 RGS1 RGS3 RGS8 RGS9 FAT2 CHIC2 CHIC1 CDIPT NLGN4Y SCN1A IZUMO1R WWP1 USP14 GDPD2 FCRL1 FCRL2 FCRL3 FCRL4 ROCK2
TAPBPL NECTIN3 TPCN1 IGSF8 IGSF9 IGSF5 SCN9A VSTM4 C8B C8G ILDR1 SPRED1 RELT MDGA2 FAM168B ENO2 SFRP2 SFRP5 DENND1A MTUS1 CNGB3 PCDH10 PCDH17 PCDH15 PCDH18
PCDH19 LIME1 DHH DSC2 KCNN4 KCNN3 KCNN2 KCNT2 MUC15 IFITM5 RAB5A RAB5C RAB29 OSCAR APBB1IP PCDHGA1 RABAC1 ENTPD8 TMEFF1 IRGM CYS1 ALDH3B1 HM13 MBP NEGR1
TMED1 BAIAP2L2 CD99L2 TP53I13 SCN11A EWSR1 SERINC1 SERINC3 LAIR1 TMEM204 DVL2 ENOX1 JAK2 RIMS1 KLRG1 PRKD2 DUOX2 CDHR2 CDHR3 CDHR5 SMIM23 QSOX2 VNN2 VNN3P VNN1
CLDN25 UBL3 SPIRE1 SPIRE2 AMIGO1 AMIGO2 PHKB STXBP5L PIK3IP1 RGS16 RGS17 RGS12 RGS13 RGS10 RGS11 RGS18 RGS19 RAB40C RAB40B RAB40A RHEBL1 CLIC6 CLIC1 PSD PRKACA
PRKACB FRRS1L BIN1 RND1 LRRC4B PALM3 PALM2AKAP2 TMEM102 KRT1 SPTBN4 SPTBN1 UBE2D2 UBE2D3 CABP7 TIGIT PCDHB18P EVC2 CLEC7A DYTN SVIP TTYH2 HHIP DIABLO TMEM150A ZMYND19
RAB39B PRND LSR NRN1L PIP4K2A PIP4K2B PRKG2 ANKRD13B MYLIP FAM120A FZD5 FZD8 TMIGD2 PRAME CDC50B LIMS2 SCN3A AMER3 RAB8B RAB8A PAQR8 PAQR7 ADGRF5 JPH2 JPH3
JPH1 JPH4 PIK3C2B PIK3C2G SLC30A10 POTED NAE1 SEZ6L2 TLCD1 IGSF11 PPL PRKAR1A PRKAR1B IGDCC4 SYTL4 EVC LRRC38 NCKAP1 LRIG3 LRIG2 FRMPD1 RAB28 USH2A CPTP GRIP1
TNS2 CDCP1 GPR173 STOML3 TXK TMEM88 LPL CLECL1 NLRP6 CD109 MAP4K2 NRG2 NRG4 C14orf180 CT83 CLEC2A ISLR2 AXIN2 PSD4 GPRC5B TRAF2 TRAF3 TRAF4 TRAF5 NPR3
EFR3A MAP3K7 MAST1 MAST2 PCDHGA12 PROM2 CAMK1G NKD1 TECTA TECTB RHEB FNBP1L CDK5R1 RYR2 SLC10A4 P4HB DCHS1 ARHGEF28 RTP2 RTP1 RNF31 SPACA4 REM2 SPPL2A VCL
OR10D3 RAPH1 MYO16 TBC1D3 CAP1 CAP2 DBNL TPCN2 TREML2 UBE2B CD8B2 GPRIN1 MUC21 MFAP3L PCDHG@ BIRC2 DYNC2H1 SMURF2 NECAP1 NECAP2 MAGED1 CHL1 APOBR CRK RFTN2
KCNIP4 KCNIP3 KCNIP1 RAB2B TMEM219 TUB AKAP19 NALCN PCDH9 CTNNAL1 GUCY2C FCGRT LY6G6F NRROS CRIM1 FMN1 FMN2 SLC5A12 SLC5A10 SLC9C1 LYNX1 TGFB3 CORO1C GPR27 FCRL5
SIRT2 MFAP3 DIRAS3 TNFSF18 EFNA2 KMT2E NFAM1 PRX CD300A CSMD2 CSMD3 SLC16A9 CACNA1I TAOK3 DSG4 TMEM266 CALN1 IL17RE IL17RD LRRC52 LRRC55 FREM2 AIF1L ADTRP NF1
BLK VEPH1 MREG RRAD SPRY4 RASA4B TM4SF20 DDN RIMBP2 PKD1L1 UNC13B UNC13C CNTNAP3 IPCEF1 CAPNS1 RAB19 RAB18 PCDHB8 PCDHB1 PCDHB7 PCDHB5 RGS7BP GFRA1 GFRA2 EHD4
EHD3 CD163L1 LYPD6B CD209 SLC16A14 SLC16A12 VEZT PLIN4 SMAP1 SEZ6 IKBKB SLC46A2 COBL STING1 COQ8B IZUMO3 RAB9A RAB9B ATP11A LRRC8E LRRC8D LRRC8B TMEM25 GPR162 ARHGEF4
FGD5 FGD2 SLC60A2 CLEC12A MYO7B RASL10A RASL10B PDE6C RELL2 ARAP3 STK17B JOSD1 ENPP4 UPK3B CFL1 CAMKV MCF2L FER1L5 AKAP6 ADGRE4P ANOS1 USH1G RAET1L FRMD6 ERAS
FRAS1 PCDHGA10 CD300LD GPR161 FEZ1 RAB4B SECTM1 RAB44 RALGPS2 RALGPS1 LRBA CAPN10 PCDHA9 PCDHB14 PCDHB13 PCDHB10 RAB11A RAB11B CLDN2 CLDN6 SNX20 PANX3 TEX101 RAB15 CRLF2
ERVFRD-1 BBS5 NIPA2 NIPA1 PIK3CA PIK3CG IL31RA C11orf24 LRRC8C PTP4A3 GRB7 MIB1 CXCL16 STXBP5 PHKA1 PHKA2 ILK CFC1B SLAMF6 PRRT1 PRRT2 SCN7A C1QTNF5 KCNT1 WDPCP
ADGRB3 RASAL1 RASAL3 RASAL2 SLC12A9 DVL1 CDK5R2 APOLD1 CLDN22 CLDN24 GOLPH3 IDE CPAMD8 PIK3CB RGS22 RGS20 ALG10B C6 C5 PPP1R16A CDC50A PCDH11Y ARHGAP10 ITPRIP PACSIN3
MFRP THSD7A GPR87 GDF5 PMP22 PCDHGC3 PCDHGC4 ANKRD13D CSF1 CNTN3 CNTN6 CNTN5 CDC42BPB CNGA2 CNGA3 CNGA4 SYT15 PILRA PARVG FCAMR SLC61A1 MAGI3 GAPT LY6H CFC1
RASD1 XKRX XKR3 RAB38 DOK3 DOK7 RAB3D RAB3C RAB3B SHROOM3 VDAC1 CHUK RGMB RGMA GRID1 TBC1D3B TBC1D3C TBC1D3F TBC1D3H TBC1D30 GSG1L STX1B HTRA2 ADGRG6 PLEKHA2
CNNM1 CNNM3 CNNM4 SYNGAP1 APLP2 CD300LF CLDN10 PARVA PI4KA OTOF OTOG PDE4D MEGF11 ERVW-1 UPK1B ENTPD6 GJC3 SYT7 SORBS2 PLA2G5 UNC5C LRRN4 CDC37 CASQ1 CDC42EP5
CATSPERE EEF1A1 CALR RAB27A RAB27B PAM FAT3 CISH MESD HSPD1 CTSV VAV3 VAV2 CARMIL2 VWF B4GALNT1 GFRAL TNFRSF12A PIP EPHA7 EPHA6 PLCL1 EPHA10 SPRED2 SPRED3
COL6A1 COL6A2 LRRK2 SNCG SIAH1 ANKS4B CEP112 LIN7A KISS1 IL13 LRRN3 CLDND1 ENTPD3 EMP2 EMP1 HSD17B8 CDH16 PLGRKT PKDREJ SLC6A17 TAC1 ADAM7 LHFPL5 AMOTL1 AMOTL2
CDHR1 CDHR4 NOX3 NOX4 CLTCL1 ASTN1 HEG1 KNCN S100A10 CTNNA2 GP2 SYNC EDA2R VANGL1 SMAD3 IGFBP2 TM2D1 MFGE8 FNDC1 KRT5 KRT8 SPTBN2 APBA1 APBA2 JMJD6
DES MPZL2 KRT19 PLA2G4F HSPB1 HMOX1 TSPAN32 GPAM ABHD6 TWF1 SLC27A5 AK1 VTCN1 MMP2 AKR1A1 VWC2 PORCN SLC71A2 REEP2 MAPK8IP3 DUOXA1 IGDCC3 CIB2 PRIMA1 TJAP1
ATP6V0D1 PTPN6 IFNG TGM2 INPP5J ANXA5 ANXA7 SHISA6 LAG3 GNB5 IL17A VWC2L CSNK2B MAF1 TSC2 FAT4 PRSS27 FGF8 FGF6 TSPEAR NET1 STAP2 EPHB6 DCHS2 TENM4
STEAP3 ABCA4 ITIH4 TNFSF9 PALS2 GJB7 ACY3 TMC1 CPLX3 CLCN3 NPTX1 MYO1D BCR SLC39A12 DBN1 LMBRD1 HSP90B1 FN1 PTK2 PRKAA1 STC1 DTNA ASPSCR1 KCNE4 UMODL1
CIT CA11 GLRA4 ALCAM TJP3 PERP SLC67A2 HPGD SDF4 DRP2 KATNA1 CXCL9 H2BC1 SLC39A5 CAT ARSA LIM2 TNFSF13 OLFM3 OLFM2 OLFM1 ARHGAP33 MTTP CPT1C AZGP1
PEAR1 RUNDC3A ZDHHC2 RTN2 RAB10 PRSS42P UGT1A6 UGT1A1 PRICKLE2 PCYOX1 CCN5 LRRTM4 INPPL1 ROBO4 TRH SLC26A5 CLTRN NETO1 NETO2 EQTN MAPRE1 AGTRAP TNFRSF13C MYO7A ENPP5
SACM1L CRYAB UPK3A PLEKHG5 TMPRSS11A TMPRSS11B TMPRSS11F KHDRBS1 GJA9 RTKN2 SRR PLPPR4 NRN1 ANGPT2 ARHGDIA USH1C CLTB RS1 CD300LG IL15RA PCDHB16 ZBTB16 EDAR VIM ARF5
COL6A3 CUL5 ARHGAP1 AMHR2 HSP90AB1 CXCL12 NPNT IL4 MYH10 SH3TC2 SLAMF7 FKRP LZTS1 GABARAPL1 GJD4 S100G GSR SERBP1 NLN PPM1A PPP2CA ABHD12 ARPC2 ARHGAP17 FRK
LGSN TMEM114 DLK1 CDKL5 IQGAP3 SYT13 SYT11 LAMA2 ABR TSPAN2 VSIR VASN ACSL1 TMPRSS9 STK39 SLC71A1 CNP SEMA4B CXCL10 GM2A ARVCF SPTAN1 PI4KB BGN OTOA
CD2AP CSTA KAZN TGM1 EVPL IVL CNFN SPRR1A SPRR1B LCE1D LORICRIN CDSN SPRR2G SPRR2F SPRR2A SPRR2B SCEL RPTN CST6 SPRR2E SPRR2D HRNR
